Organism: Homo sapiens
Source: Human Phenotype Ontology gene annotations (part 2 of 4)

Genes with this phenotype in their diseases, continued:
- FAM111B: hereditary sclerosing poikiloderma with tendon and pulmonary involvement (OMIM:615704, 2/8)
- FANCA: Fanconi anemia (ORPHA:84, frequent)
- FANCB (FA complementation group B): Fanconi anemia (ORPHA:84, frequent)
- FANCC: Fanconi anemia (ORPHA:84, frequent)
- FANCD2: Fanconi anemia (ORPHA:84, frequent)
- FANCE: Fanconi anemia (ORPHA:84, frequent)
- FANCF: Fanconi anemia (ORPHA:84, frequent)
- FANCG: Fanconi anemia (ORPHA:84, frequent)
- FANCI: Fanconi anemia (ORPHA:84, frequent)
- FANCL: Fanconi anemia (ORPHA:84, frequent)
- FANCM: Fanconi anemia (ORPHA:84, frequent)
- FARSA: Rajab interstitial lung disease with brain calcifications 2 (OMIM:619013, 1/1)
- FARSB: Rajab interstitial lung disease with brain calcifications 1 (OMIM:613658, 2/5)
- FAT4: van Maldergem syndrome 2 (OMIM:615546)
- FBLN5: Autosomal dominant cutis laxa (ORPHA:90348, occasional); cutis laxa, autosomal dominant 2 (OMIM:614434)
- FBN1: MASS Syndrome (OMIM:604308, 1/4); Weill-Marchesani syndrome 2, dominant (OMIM:608328); Marfan syndrome (OMIM:154700, 16/53); 3 more
- FBN2: Congenital contractural arachnodactyly (ORPHA:115, very frequent); congenital contractural arachnodactyly (OMIM:121050, 11/15)
- FBXL4: mitochondrial DNA depletion syndrome 13 (OMIM:615471, occasional)
- FBXO22: Tayoun-Maawali syndrome (OMIM:621184, 1/15)
- FBXO28: developmental and epileptic encephalopathy 100 (OMIM:619777, 1/1)
- FDXR: multiple mitochondrial dysfunctions syndrome 9B (OMIM:620887, 2/2)
- FEM1B: neurodevelopmental disorder with behavioral, ear, and skeletal abnormalities (OMIM:621263, 3/5)
- FGD1: Aarskog-Scott syndrome, X-linked (OMIM:305400)
- FGD4 (FYVE, RhoGEF and PH domain containing 4): Charcot-Marie-Tooth disease type 4H (OMIM:609311, 4/6)
- FGF10: Lacrimoauriculodentodigital syndrome (ORPHA:2363, very rare)
- FGF8 (fibroblast growth factor 8): Midline interhemispheric variant of holoprosencephaly (ORPHA:93926, occasional); Lobar holoprosencephaly (ORPHA:93924, occasional); Alobar holoprosencephaly (ORPHA:93925, occasional); 2 more
- FGFR1: Lobar holoprosencephaly (ORPHA:93924, occasional); Semilobar holoprosencephaly (ORPHA:220386, occasional); Microform holoprosencephaly (ORPHA:280200, occasional); 1 more
- FGFR2: Saethre-Chotzen syndrome (ORPHA:794, occasional); Lacrimoauriculodentodigital syndrome (ORPHA:2363, very rare)
- FGFR3: Saethre-Chotzen syndrome (ORPHA:794, occasional); Lacrimoauriculodentodigital syndrome (ORPHA:2363, very rare); Hypochondroplasia (ORPHA:429, occasional); 2 more
- FGFRL1 (fibroblast growth factor receptor like 1): Wolf-Hirschhorn syndrome (OMIM:194190, frequent)
- FHL1: reducing body myopathy 1B (OMIM:300718, 1/1); myopathy, reducing body, X-linked, early-onset, severe (OMIM:300717, 1/2); X-linked myopathy with postural muscle atrophy (OMIM:300696, 9/9); 2 more
- FILIP1: neuromuscular disorder, congenital, with dysmorphic facies (OMIM:620775, 7/8)
- FKBP10: Bruck syndrome (ORPHA:2771, frequent); osteogenesis imperfecta type 11 (OMIM:610968); Bruck syndrome 1 (OMIM:259450); 1 more
- FKBP6: Williams syndrome (ORPHA:904, occasional)
- FKRP: FKRP-related limb-girdle muscular dystrophy R9 (ORPHA:34515, occasional); Congenital muscular dystrophy with intellectual disability (ORPHA:370968, occasional); muscular dystrophy-dystroglycanopathy type B5 (OMIM:606612, 1/9); 1 more
- FKTN: muscular dystrophy-dystroglycanopathy (congenital with brain and eye anomalies), type A, 4 (OMIM:253800)
- FLAD1: myopathy with abnormal lipid metabolism (OMIM:255100, occasional)
- FLCN: Potocki-Lupski syndrome (OMIM:610883)
- FLI1: Jacobsen syndrome (ORPHA:2308, occasional)
- FLNA: Otopalatodigital syndrome type 2 (ORPHA:90652, occasional); Frontometaphyseal dysplasia (ORPHA:1826, very frequent); FLNA-related X-linked myxomatous valvular dysplasia (ORPHA:555877, very rare); 6 more
- FLNB: Larsen syndrome (ORPHA:503, occasional); spondylocarpotarsal synostosis syndrome (OMIM:272460); Spondylocarpotarsal synostosis (ORPHA:3275, frequent); 3 more
- FLRT1: Spastic paraplegia-optic atrophy-neuropathy syndrome (ORPHA:320406, frequent)
- FLVCR1 (FLVCR choline and heme transporter 1): neurodevelopmental disorder with microcephaly, absent speech, and hypotonia (OMIM:621060, 7/25); Posterior column ataxia-retinitis pigmentosa syndrome (ORPHA:88628, occasional); posterior column ataxia-retinitis pigmentosa syndrome (OMIM:609033, 2/14)
- FMR1: fragile X syndrome (OMIM:300624); Fragile X syndrome (ORPHA:908, frequent)
- FN1: spondylometaphyseal dysplasia, 'corner fracture' type (OMIM:184255, 7/9); Spondylometaphyseal dysplasia, 'corner fracture' type (ORPHA:93315, frequent)
- FOXE3: Familial thoracic aortic aneurysm and aortic dissection (ORPHA:91387, occasional)
- FOXG1: FOXG1 syndrome due to 14q12 microdeletion (ORPHA:261144, frequent); FOXG1 disorder (OMIM:613454)
- FOXH1: Midline interhemispheric variant of holoprosencephaly (ORPHA:93926, occasional); Lobar holoprosencephaly (ORPHA:93924, occasional); Alobar holoprosencephaly (ORPHA:93925, occasional); 2 more
- FOXP2 (forkhead box P2): 7q31 microdeletion syndrome (ORPHA:251061, occasional)
- FOXRED1: mitochondrial complex I deficiency, nuclear type 19 (OMIM:618241)
- FRG1: Facioscapulohumeral dystrophy (ORPHA:269, frequent)
- FUCA1: fucosidosis (OMIM:230000, 1/1)
- FUS: Juvenile amyotrophic lateral sclerosis (ORPHA:300605, occasional)
- FUZ: Caudal regression syndrome (ORPHA:3027, frequent)
- FXN: Friedreich ataxia 1 (OMIM:229300); Friedreich ataxia (ORPHA:95, frequent); Friedreich ataxia 2 (OMIM:601992)
- FZD2: autosomal dominant omodysplasia (OMIM:164745, 1/2); Autosomal dominant Robinow syndrome (ORPHA:3107, occasional)
- GABBR1: neurodevelopmental disorder with language delay and variable cognitive abnormalities (OMIM:620502, 1/4)
- GABBR2: Atypical Rett syndrome (ORPHA:3095, occasional); developmental and epileptic encephalopathy, 59 (OMIM:617904)
- GABRD: 1p36 deletion syndrome (ORPHA:1606, occasional)
- GAD1: developmental and epileptic encephalopathy 89 (OMIM:619124, 4/11)
- GALC: Adult Krabbe disease (ORPHA:206448, occasional)
- GALNS (galactosamine (N-acetyl)-6-sulfatase): mucopolysaccharidosis type 4A (OMIM:253000, 1/1)
- GAN: giant axonal neuropathy 1 (OMIM:256850); Giant axonal neuropathy (ORPHA:643, frequent)
- GARS1: Charcot-Marie-Tooth disease type 2D (OMIM:601472); spinal muscular atrophy, infantile, James type (OMIM:619042, 2/3)
- GAS1: Midline interhemispheric variant of holoprosencephaly (ORPHA:93926, occasional); Lobar holoprosencephaly (ORPHA:93924, occasional); Alobar holoprosencephaly (ORPHA:93925, occasional); 2 more
- GBA1: Gaucher disease-ophthalmoplegia-cardiovascular calcification syndrome (ORPHA:2072, very rare)
- GBA2: Autosomal recessive spastic paraplegia type 46 (ORPHA:320391, occasional); hereditary spastic paraplegia 46 (OMIM:614409, 2/5); Autosomal recessive cerebellar ataxia with late-onset spasticity (ORPHA:352641, occasional)
- GCH1: dystonia 5 (OMIM:128230); Autosomal dominant dopa-responsive dystonia (ORPHA:98808, occasional)
- GDAP1: Charcot-Marie-Tooth disease recessive intermediate A (OMIM:608340); Charcot-Marie-Tooth disease type 4A (ORPHA:99948, occasional)
- GDF3 (growth differentiation factor 3): Isolated Klippel-Feil syndrome (ORPHA:2345, frequent)
- GDF5 (growth differentiation factor 5): Brachydactyly type A1 (ORPHA:93388, occasional); Acromesomelic dysplasia, Hunter-Thompson type (ORPHA:968, frequent)
- GDF6 (growth differentiation factor 6): Isolated Klippel-Feil syndrome (ORPHA:2345, frequent); Klippel-Feil syndrome 1, autosomal dominant (OMIM:118100, 30/50)
- GET4: congenital disorder of glycosylation, type IIy (OMIM:620200, 1/1)
- GFAP: Alexander disease type II (ORPHA:363722, occasional); Alexander disease type I (ORPHA:363717, frequent)
- GFM2: Combined oxidative phosphorylation defect type 39 (ORPHA:565624, occasional); combined oxidative phosphorylation deficiency 39 (OMIM:618397, 1/2)
- GFPT1: Congenital myasthenic syndrome with glycosylation defect (ORPHA:353327, occasional)
- GGPS1: muscular dystrophy, congenital hearing loss, and ovarian insufficiency syndrome (OMIM:619518, 4/10)
- GH1: isolated growth hormone deficiency type II (OMIM:173100, 1/1)
- GJA5: chromosome 1q21.1 deletion syndrome (OMIM:612474, 1/21)
- GJA8 (gap junction protein alpha 8): chromosome 1q21.1 deletion syndrome (OMIM:612474, 1/21)
- GJB1: X-linked Charcot-Marie-Tooth disease type 1 (ORPHA:101075, occasional); X-linked progressive cerebellar ataxia (ORPHA:1175, frequent)
- GJC2: hereditary spastic paraplegia 44 (OMIM:613206, 1/3)
- GLB1: GM1 gangliosidosis type 1 (OMIM:230500); GM1 gangliosidosis type 2 (OMIM:230600, 1/1); GM1 gangliosidosis type 3 (OMIM:230650, 1/1); 1 more
- GLDN (gliomedin): Fetal akinesia deformation sequence (ORPHA:994, frequent)
- GLE1: lethal arthrogryposis-anterior horn cell disease syndrome (OMIM:611890)
- GLI2 (GLI family zinc finger 2): Midline interhemispheric variant of holoprosencephaly (ORPHA:93926, occasional); Lobar holoprosencephaly (ORPHA:93924, occasional); Alobar holoprosencephaly (ORPHA:93925, occasional); 2 more
- GMPPB: Congenital muscular dystrophy with intellectual disability (ORPHA:370968, occasional); Congenital myasthenic syndrome with glycosylation defect (ORPHA:353327, occasional)
- GNA11: Cutis marmorata telangiectatica congenita (ORPHA:1556, occasional)
- GNAQ: Familial multiple nevi flammei (ORPHA:624, occasional)
- GNAS: McCune-Albright syndrome (ORPHA:562, frequent)
- GNE: sialuria (OMIM:269921); Juvenile amyotrophic lateral sclerosis (ORPHA:300605, occasional)
- GNPAT: rhizomelic chondrodysplasia punctata type 2 (OMIM:222765)
- GNPNAT1: rhizomelic dysplasia, Ain-Naz type (OMIM:619598, 1/1)
- GNPTAB: mucolipidosis type III, alpha/beta (OMIM:252600, 1/1)
- GNPTG: GNPTG-mucolipidosis (OMIM:252605)
- GON4L: Li-Takada-Miyake syndrome (OMIM:621212, 1/1)
- GORAB (golgin, RAB6 interacting): Geroderma osteodysplastica (ORPHA:2078, frequent)
- GOSR2: progressive myoclonic epilepsy type 6 (OMIM:614018, 6/6)
- GP1BB: 22q11.2 deletion syndrome (ORPHA:567, frequent)
- GPC3: Simpson-Golabi-Behmel syndrome (ORPHA:373, frequent); Simpson-Golabi-Behmel syndrome type 1 (OMIM:312870)
- GPC4: Simpson-Golabi-Behmel syndrome (ORPHA:373, frequent)
- GRB10 (growth factor receptor bound protein 10): Silver-Russell syndrome due to maternal uniparental disomy of chromosome 7 (ORPHA:96182, occasional)
- GRIA3: X-linked intellectual disability due to GRIA3 mutations (ORPHA:364028, occasional)
- GRIN1: neurodevelopmental disorder with or without hyperkinetic movements and seizures, autosomal dominant (OMIM:614254)
- GTF2I: Williams syndrome (ORPHA:904, occasional)
- GTF2IRD1: Williams syndrome (ORPHA:904, occasional)
- GTF2IRD2: Williams syndrome (ORPHA:904, occasional)
- GTPBP1: neurodevelopmental disorder with characteristic facial and ectodermal features and tetraparesis 1 (OMIM:620888, 2/2)
- GTPBP2: Jaberi-Elahi syndrome (OMIM:617988, 12/21)
- GUSB: Mucopolysaccharidosis type 7 (ORPHA:584, very frequent); mucopolysaccharidosis type 7 (OMIM:253220, 18/26)
- H19: Isolated hemihyperplasia (ORPHA:2128, very frequent)
- H3-3B: Bryant-Li-Bhoj neurodevelopmental syndrome 2 (OMIM:619721, 4/13)
- H4C5: Tessadori-Van Haaften neurodevelopmental syndrome 3 (OMIM:619950, 2/17)
- H4C9: Tessadori-Van Haaften neurodevelopmental syndrome 4 (OMIM:619951, 1/3)
- HACD1: Congenital fiber-type disproportion myopathy (ORPHA:2020, occasional)
- HACE1: Spastic paraplegia-severe developmental delay-epilepsy syndrome (ORPHA:464282, frequent); spastic paraplegia-severe developmental delay-epilepsy syndrome (OMIM:616756, occasional)
- HDAC4: neurodevelopmental disorder with central hypotonia and dysmorphic facies (OMIM:619797, 3/5)
- HECTD4: neurodevelopmental disorder with seizures, spasticity, and complete or partial agenesis of the corpus callosum (OMIM:620250, 1/7)
- HERC1: macrocephaly, dysmorphic facies, and psychomotor retardation (OMIM:617011, 2/2)
- HERC2: Prader-Willi syndrome (OMIM:176270, 150/180)
- HES7: spondylocostal dysostosis 4, autosomal recessive (OMIM:613686, 1/2); Autosomal recessive spondylocostal dysostosis (ORPHA:2311, very frequent)
- HEY2: Familial thoracic aortic aneurysm and aortic dissection (ORPHA:91387, occasional)
- HGD: Alkaptonuria (ORPHA:56, occasional)
- HIRA: 22q11.2 deletion syndrome (ORPHA:567, frequent)
- HK1: neurodevelopmental disorder with visual defects and brain anomalies (OMIM:618547, 2/7); Charcot-Marie-Tooth disease type 4G (OMIM:605285, occasional); Charcot-Marie-Tooth disease type 4G (ORPHA:99953, occasional)
- HMGA2: 12q14 microdeletion syndrome (ORPHA:94063, occasional)
- HMGCS1: congenital myopathy 28 (OMIM:621433, 5/5)
- HNRNPH1: neurodevelopmental disorder with craniofacial dysmorphism and skeletal defects (OMIM:620083, 3/8)
- HNRNPH2: intellectual developmental disorder, X-linked, syndromic, Bain type (OMIM:300986, 1/6)
- HNRNPK (heterogeneous nuclear ribonucleoprotein K): Neurodevelopmental disorder-craniofacial dysmorphism-cardiac defect-skeletal anomalies syndrome due to a point mutation (ORPHA:453504, frequent); Neurodevelopmental disorder-craniofacial dysmorphism-cardiac defect-skeletal anomalies syndrome due to 9q21.3 microdeletion (ORPHA:352665, frequent)
- HNRNPR (heterogeneous nuclear ribonucleoprotein R): neurodevelopmental disorder with dysmorphic facies and skeletal and brain abnormalities (OMIM:620073, 1/4)
- HNRNPU: 1q44 microdeletion syndrome (ORPHA:238769, occasional)
- HPDL: neurodevelopmental disorder with progressive spasticity and brain white matter abnormalities (OMIM:619026, 2/12)
- HPGD: Pachydermoperiostosis (ORPHA:2796, occasional)
- HRAS: Phakomatosis pigmentokeratotica (ORPHA:2874, frequent)
- HS2ST1: neurofacioskeletal syndrome with or without renal agenesis (OMIM:619194, 2/4)
- HSD17B4: Perrault syndrome 1 (OMIM:233400)
- HSPB8: myopathy, myofibrillar, 13, with rimmed vacuoles (OMIM:621078, 1/1); Charcot-Marie-Tooth disease axonal type 2L (OMIM:608673, 3/18)
- HSPD1 (heat shock protein family D (Hsp60) member 1): Autosomal dominant spastic paraplegia type 13 (ORPHA:100994, occasional)
- HSPG2: 1p36 deletion syndrome (ORPHA:1606, occasional); Schwartz-Jampel syndrome type 1 (OMIM:255800, 10/18); Schwartz-Jampel syndrome (ORPHA:800, frequent)
- HTT: Lopes-Maciel-Rodan syndrome (OMIM:617435)
- HUWE1: intellectual developmental disorder, X-linked, syndromic, Turner type (OMIM:309590)
- HYCC1 (hyccin PI4KA lipid kinase complex subunit 1): leukodystrophy, hypomyelinating, 5 (OMIM:610532, 4/10)
- HYLS1: Isolated Joubert syndrome (ORPHA:475, occasional)
- IARS2: Cataract-growth hormone deficiency-sensory neuropathy-sensorineural hearing loss-skeletal dysplasia syndrome (ORPHA:436174, very frequent); cataract-growth hormone deficiency-sensory neuropathy-sensorineural hearing loss-skeletal dysplasia syndrome (OMIM:616007, 3/3)
- IDH1: Ollier disease (ORPHA:296, occasional); Maffucci syndrome (ORPHA:163634, frequent)
- IDH2 (isocitrate dehydrogenase (NADP(+)) 2): Ollier disease (ORPHA:296, occasional); Maffucci syndrome (ORPHA:163634, frequent)
- IDUA: Hurler-Scheie syndrome (OMIM:607015); Hurler syndrome (ORPHA:93473, frequent)
- IFIH1: Aicardi-Goutières syndrome (ORPHA:51, occasional); Singleton-Merten syndrome 1 (OMIM:182250, 3/11)
- IFT172 (intraflagellar transport 172): retinitis pigmentosa 71 (OMIM:616394, 1/2)
- IFT74: Isolated Joubert syndrome (ORPHA:475, occasional)
- IGBP1: Corpus callosum agenesis-intellectual disability-coloboma-micrognathia syndrome (ORPHA:52055, very frequent)
- IGF2: Isolated hemihyperplasia (ORPHA:2128, very frequent)
- IGHMBP2: Charcot-Marie-Tooth disease axonal type 2S (OMIM:616155, occasional)
- IHH: Acrocapitofemoral dysplasia (ORPHA:63446, occasional); Brachydactyly type A1 (ORPHA:93388, occasional); acrocapitofemoral dysplasia (OMIM:607778, 1/6)
- IL6ST: hyper-IgE recurrent infection syndrome 4, autosomal recessive (OMIM:618523, 1/1); Stuve-Wiedemann syndrome 2 (OMIM:619751, 1/6); hyper-IgE recurrent infection syndrome 4A, autosomal dominant (OMIM:619752, 6/11); 1 more
- IMPDH2: Autosomal dominant dopa-responsive dystonia (ORPHA:98808, occasional)
- INPP4A: neurodevelopmental disorder with growth impairment, quadriparesis, and poor or absent speech (OMIM:621354, 1/1)
- INPP5E: Joubert syndrome with ocular anomaly (ORPHA:220493, occasional); Joubert syndrome with hepatic defect (ORPHA:1454, occasional); Isolated Joubert syndrome (ORPHA:475, occasional)
- INPP5K: muscular dystrophy, congenital, with cataracts and impaired intellectual development (OMIM:617404)
- INPPL1: opsismodysplasia (OMIM:258480)
- INTS1: neurodevelopmental disorder with cataracts, poor growth, and dysmorphic facies (OMIM:618571, 1/5)
- IPO8: VISS syndrome (OMIM:619472, 12/19); Loeys-Dietz syndrome (ORPHA:60030, frequent)
- IRF6 (interferon regulatory factor 6): Autosomal dominant popliteal pterygium syndrome (ORPHA:1300, frequent)
- ITGA7: congenital muscular dystrophy due to integrin alpha-7 deficiency (OMIM:613204); Congenital fiber-type disproportion myopathy (ORPHA:2020, occasional)
- ITGB6: Alopecia-intellectual disability syndrome (ORPHA:2850, occasional)
- ITPR1: aniridia-cerebellar ataxia-intellectual disability syndrome (OMIM:206700, 2/2)
- JAG1: Charcot-Marie-Tooth disease, axonal, Type 2HH (OMIM:619574, 2/8)
- JAG2: muscular dystrophy, limb-girdle, autosomal recessive 27 (OMIM:619566, 12/23)
- JARID2: developmental delay with variable intellectual disability and dysmorphic facies (OMIM:620098, 1/16)
- JKAMP (JNK1/MAPK8 associated membrane protein): neurodevelopmental disorder with seizures and impaired intellectual and language development (OMIM:621533, 1/1)
- JMJD1C: 22q11.2 deletion syndrome (ORPHA:567, frequent)
- JPH1: congenital myopathy 25 (OMIM:620964, 2/3)
- KANSL1: Koolen-de Vries syndrome (OMIM:610443, 8/22)
- KAT6B (lysine acetyltransferase 6B): genitopatellar syndrome (OMIM:606170, 5/19)
- KATNIP: Isolated Joubert syndrome (ORPHA:475, occasional)
- KBTBD13: Childhood-onset nemaline myopathy (ORPHA:171439, occasional)
- KCNA1: Episodic ataxia type 1 (ORPHA:37612, occasional)
- KCNAB2: 1p36 deletion syndrome (ORPHA:1606, occasional)
- KCNH1: Zimmermann-Laband syndrome 1 (OMIM:135500, 4/6)
- KCNJ2: Andersen-Tawil syndrome (OMIM:170390); Andersen-Tawil syndrome (ORPHA:37553, occasional)
- KCNJ5: Andersen-Tawil syndrome (ORPHA:37553, occasional)
- KCNJ6: Keppen-Lubinsky syndrome (OMIM:614098, 4/5); Keppen-Lubinsky syndrome (ORPHA:435628, frequent)
- KCNK3: developmental delay with sleep apnea (OMIM:621402, 2/2)
- KCNQ1OT1: Isolated hemihyperplasia (ORPHA:2128, very frequent)
- KCNQ2: Epilepsy of infancy with migrating focal seizures (ORPHA:293181, occasional)
- KCNT1: Epilepsy of infancy with migrating focal seizures (ORPHA:293181, occasional)
- KDELR2: osteogenesis imperfecta, type 21 (OMIM:619131, 3/6)
- KDM2B (lysine demethylase 2B): neurodevelopmental disorder with congenital cardiac defects and variable renal and ocular abnormalities (OMIM:621474, 1/1)
- KDM6A: Kabuki syndrome 1 (OMIM:147920, 9/35); Kabuki syndrome (ORPHA:2322, frequent)
- KDM6B: neurodevelopmental disorder with coarse facies and mild distal skeletal abnormalities (OMIM:618505, 4/8)
- KIAA0586: Isolated Joubert syndrome (ORPHA:475, occasional)
- KIAA0753: Isolated Joubert syndrome (ORPHA:475, occasional)
- KIF21A: Fetal akinesia deformation sequence (ORPHA:994, frequent)
- KIF22: spondyloepimetaphyseal dysplasia with multiple dislocations (OMIM:603546, 13/18); Spondyloepimetaphyseal dysplasia with joint laxity, leptodactylic type (ORPHA:93360, occasional)
- KIF5A: hereditary spastic paraplegia 10 (OMIM:604187, 2/4); Autosomal dominant spastic paraplegia type 10 (ORPHA:100991, very rare)
- KLC2: Spastic paraplegia-optic atrophy-neuropathy syndrome (ORPHA:320406, frequent); spastic paraplegia, optic atropy, and neuropathy (OMIM:609541, 14/22)
- KLHL20: neurodevelopmental disorder with early-onset seizures, facial dysmorphism, and behavioral abnormalities (OMIM:621390, 2/14)
- KLHL40: Severe congenital nemaline myopathy (ORPHA:171430, occasional)
- KLHL41: Typical nemaline myopathy (ORPHA:171436, occasional); Severe congenital nemaline myopathy (ORPHA:171430, occasional); nemaline myopathy 9 (OMIM:615731, 1/5); 1 more
- KMT2A: Wiedemann-Steiner syndrome (OMIM:605130, 1/11)
- KMT2C (lysine methyltransferase 2C): Kleefstra syndrome 2 (OMIM:617768, 1/6)
- KMT2D: Kabuki syndrome 1 (OMIM:147920, 9/35); Kabuki syndrome (ORPHA:2322, frequent)
- KRAS: cardiofaciocutaneous syndrome 1 (OMIM:115150, 4/18); Noonan syndrome (ORPHA:648, frequent); Cardiofaciocutaneous syndrome (ORPHA:1340, frequent)
- KRIT1 (KRIT1 ankyrin repeat containing): Familial cerebral cavernous malformation (ORPHA:221061, frequent)
- KY: myofibrillar myopathy 7 (OMIM:617114, 1/1)
- LAGE3: Galloway-Mowat syndrome 2, X-linked (OMIM:301006, 1/3)
- LAMA2: Laminin subunit alpha 2-related congenital muscular dystrophy (ORPHA:258, occasional)
- LAMB2: Synaptic congenital myasthenic syndrome (ORPHA:98915, occasional)
- LARGE1: Congenital muscular dystrophy with intellectual disability (ORPHA:370968, occasional)
- LARP7: microcephalic primordial dwarfism, Alazami type (OMIM:615071, 2/9); Alazami syndrome (ORPHA:319671, occasional)
- LEMD3: Buschke-Ollendorff syndrome (OMIM:166700, 1/1); 12q14 microdeletion syndrome (ORPHA:94063, occasional)
- LETM1: Wolf-Hirschhorn syndrome (OMIM:194190, frequent); Wolf-Hirschhorn syndrome (ORPHA:280, frequent)
- LFNG: Autosomal recessive spondylocostal dysostosis (ORPHA:2311, very frequent); spondylocostal dysostosis 3, autosomal recessive (OMIM:609813, 1/1)
- LIFR: Stüve-Wiedemann syndrome (ORPHA:3206, frequent); Stüve-Wiedemann syndrome 1 (OMIM:601559, 10/14)
- LIMK1: Williams syndrome (ORPHA:904, occasional)
- LMNA: familial partial lipodystrophy, Dunnigan type (OMIM:151660, 2/6); Emery-Dreifuss muscular dystrophy 3, autosomal recessive (OMIM:616516, occasional); Emery-Dreifuss muscular dystrophy 2, autosomal dominant (OMIM:181350, 5/40); 2 more
- LMNB1: microcephaly 26, primary, autosomal dominant (OMIM:619179, 4/7)
- LMNB2: progressive myoclonic epilepsy type 9 (OMIM:616540, 2/2)
- LMOD3: Typical nemaline myopathy (ORPHA:171436, occasional); Severe congenital nemaline myopathy (ORPHA:171430, occasional)
- LMX1B: nail-patella syndrome (OMIM:161200); Nail-patella syndrome (ORPHA:2614, occasional)
- LONP1: CODAS syndrome (OMIM:600373, 4/4); CODAS syndrome (ORPHA:1458, frequent)
- LOX: aortic aneurysm, familial thoracic 10 (OMIM:617168, 1/10); Familial thoracic aortic aneurysm and aortic dissection (ORPHA:91387, occasional)
- LOXL3 (lysyl oxidase like 3): Autosomal recessive Stickler syndrome (ORPHA:250984, occasional)
- LRP4 (LDL receptor related protein 4): Cenani-Lenz syndrome (ORPHA:3258, occasional); Cenani-Lenz syndactyly syndrome (OMIM:212780, 1/12)
- LRP5: osteoporosis-pseudoglioma syndrome (OMIM:259770, 1/5)
- LSM11: Aicardi-Goutières syndrome (ORPHA:51, occasional)
- LSS: Alopecia-intellectual disability syndrome (ORPHA:2850, occasional)
- LTBP1: cutis laxa, autosomal recessive, type 2E (OMIM:619451, 2/8)
- LTBP3: brachyolmia-amelogenesis imperfecta syndrome (OMIM:601216)
- LTBP4 (latent transforming growth factor beta binding protein 4): Duchenne muscular dystrophy (ORPHA:98896, very frequent)
- LUZP1: 1p36 deletion syndrome (ORPHA:1606, occasional)
- LZTR1: Noonan syndrome 10 (OMIM:616564, 2/7); Full schwannomatosis (ORPHA:93921, occasional); Noonan syndrome 2 (OMIM:605275, 2/7); 1 more
- MAD2L2: Fanconi anemia (ORPHA:84, frequent)
- MADD (MAP kinase activating death domain): deeah syndrome (OMIM:619004, 1/14); neurodevelopmental disorder with dysmorphic facies, impaired speech, and hypotonia (OMIM:619005, 1/9)
- MAF: Aymé-Gripp syndrome (ORPHA:1272, occasional)
- MAGEL2: Prader-Willi syndrome (OMIM:176270, 150/180); Schaaf-Yang syndrome (ORPHA:398069, frequent); Fetal akinesia deformation sequence (ORPHA:994, frequent); 4 more
- MANF: diabetes, deafness, developmental delay, and short stature syndrome (OMIM:620651, 1/2)
- MAP1B: Periventricular nodular heterotopia (ORPHA:98892, very frequent)
- MAP2K1: cardiofaciocutaneous syndrome 3 (OMIM:615279, 2/3); cardiofaciocutaneous syndrome 1 (OMIM:115150, 4/18); Cardiofaciocutaneous syndrome (ORPHA:1340, frequent)
- MAP2K2: cardiofaciocutaneous syndrome 4 (OMIM:615280, 1/1); cardiofaciocutaneous syndrome 1 (OMIM:115150, 4/18); Cardiofaciocutaneous syndrome (ORPHA:1340, frequent)
- MAP3K20: Congenital fiber-type disproportion myopathy (ORPHA:2020, occasional); myopathy, centronuclear, 6, with fiber-type disproportion (OMIM:617760, 5/5)
- MAP3K7: Frontometaphyseal dysplasia (ORPHA:1826, very frequent); cardiospondylocarpofacial syndrome (OMIM:157800, 2/5); frontometaphyseal dysplasia 2 (OMIM:617137, 13/16)
- MAPK1: Noonan syndrome 13 (OMIM:619087, 1/7)
- MAPKBP1: nephronophthisis 20 (OMIM:617271, 3/8)
- MARS1: spastic paraplegia 70, autosomal recessive (OMIM:620323, 1/4)
- MARS2: Autosomal recessive spastic ataxia with leukoencephalopathy (ORPHA:314603, frequent); spastic ataxia 3 (OMIM:611390, 9/54)
- MASP1: 3MC syndrome (ORPHA:293843, frequent)
- MAT2A: Familial thoracic aortic aneurysm and aortic dissection (ORPHA:91387, occasional)
- MAU2: Cornelia de Lange syndrome 7 (OMIM:621570, 1/1)
- MBD5: intellectual developmental disorder, autosomal dominant 1 (OMIM:156200, 1/2)
- MBTPS2: IFAP syndrome 1, with or without BRESHECK syndrome (OMIM:308205); BRESEK syndrome (ORPHA:85284, frequent); osteogenesis imperfecta, type 19 (OMIM:301014, 4/8)
- MCM3AP: peripheral neuropathy, autosomal recessive, with or without impaired intellectual development (OMIM:618124, 3/13)
- MECP2: Rett syndrome (ORPHA:778, occasional); Rett syndrome (OMIM:312750, 241/467); Atypical Rett syndrome (ORPHA:3095, occasional); 1 more
- MED12: Lujan-Fryns syndrome (ORPHA:776, very frequent); blepharophimosis - intellectual disability syndrome, MKB type (OMIM:300895, 1/5)
- MED16: Guillouet-Gordon syndrome (OMIM:621220, 1/1)
- MED25: Basel-Vanagaite-Smirin-Yosef syndrome (ORPHA:464738, occasional); congenital cataract-microcephaly-nevus flammeus simplex-severe intellectual disability syndrome (OMIM:616449, 1/5)
- MEG3: Temple syndrome due to maternal uniparental disomy of chromosome 14 (ORPHA:96184, occasional); Kagami-Ogata syndrome due to paternal uniparental disomy of chromosome 14 (ORPHA:96334, occasional); Temple syndrome due to paternal 14q32.2 hypomethylation (ORPHA:254531, occasional)
- MEGF10: MEGF10-related myopathy (OMIM:614399, 8/9); congenital myopathy 10B (OMIM:620249, 1/1)
- MEIS2: Cleft palate-congenital heart defect-intellectual disability syndrome due to 15q14 microdeletion (ORPHA:261190, occasional)
- MEOX1: Isolated Klippel-Feil syndrome (ORPHA:2345, frequent); Klippel-Feil syndrome 2, autosomal recessive (OMIM:214300)
- MESP2: Autosomal recessive spondylocostal dysostosis (ORPHA:2311, very frequent)
- METTL27: Williams syndrome (ORPHA:904, occasional)
- MFAP5: Familial thoracic aortic aneurysm and aortic dissection (ORPHA:91387, occasional)
- MFN2: Charcot-Marie-Tooth disease, axonal, autosomal recessive, type 2a2b; (OMIM:617087, 1/3); neuropathy, hereditary motor and sensory, type 6A (OMIM:601152, 1/10); Charcot-Marie-Tooth disease type 2A2 (OMIM:609260); 1 more
- MGAT2: MGAT2-CDG (ORPHA:79329, occasional)
- MIA3: odontochondrodysplasia 2 with hearing loss and diabetes (OMIM:619269, 2/4)
- MINPP1: pontocerebellar hypoplasia, type 16 (OMIM:619527, 7/8)
- MKRN3: Prader-Willi syndrome (OMIM:176270, 150/180)
- MKRN3-AS1: Prader-Willi syndrome (OMIM:176270, 150/180)
- MKS1: Joubert syndrome with ocular anomaly (ORPHA:220493, occasional); Isolated Joubert syndrome (ORPHA:475, occasional)
- MMP13: Metaphyseal chondrodysplasia, Spahr type (ORPHA:2501, frequent)
- MMP23B: 1p36 deletion syndrome (ORPHA:1606, occasional)
- MORC2: Charcot-Marie-Tooth disease axonal type 2Z (OMIM:616688, occasional); developmental delay, impaired growth, dysmorphic facies, and axonal neuropathy (OMIM:619090, 4/25)
- MPV17: mitochondrial DNA depletion syndrome 6 (hepatocerebral type) (OMIM:256810, 2/2)
- MPZ: Charcot-Marie-Tooth disease type 1B (ORPHA:101082, frequent); neuropathy, congenital hypomyelinating, 2 (OMIM:618184, 1/1); Roussy-Lévy syndrome (ORPHA:3115, frequent); 1 more
- MRAS: Noonan syndrome (ORPHA:648, frequent)
- MSL2: Karayol-Borroto-Haghshenas neurodevelopmental syndrome (OMIM:620985, 1/1)
- MSTO1: mitochondrial myopathy-cerebellar ataxia-pigmentary retinopathy syndrome (OMIM:617675); Mitochondrial myopathy-cerebellar ataxia-pigmentary retinopathy syndrome (ORPHA:502423, frequent)
- MTMR2 (myotubularin related protein 2): Charcot-Marie-Tooth disease type 4B1 (OMIM:601382)
- MTRR: Methylcobalamin deficiency type cblE (ORPHA:2169, occasional)
- MUSK: congenital myasthenic syndrome 9 (OMIM:616325, 1/2); Fetal akinesia deformation sequence (ORPHA:994, frequent)

Phenotype: Scoliosis
The presence of an abnormal lateral curvature of the spine.
Identifier: HP:0002650
Parent terms: is a Abnormal curvature of the vertebral column
Child terms with annotated genes: Kyphoscoliosis (201); Thoracic scoliosis (55); Thoracolumbar scoliosis (48); Progressive congenital scoliosis (2)
